Relations of Homo sapiens TOGARAM1 in MSigDB transcription factor motif sets, through Pathway Commons

TOGARAM1 has its expression controlled by ARNT; HSF1; MAX; MYC; MYCN; PAX4; PITX2; POU2F1; SREBF1; YY1.